GO term: DNA damage tolerance
Species: Caenorhabditis elegans
Database: Gene Ontology annotations
Description: A process that promotes the bypass of single-stranded DNA lesions encountered by DNA polymerases during DNA replication, thereby preventing replication fork stalling and allowing completion of DNA replication without removing the damage.
Identifier: GO:0006301
Synonyms: postreplication DNA repair; postreplication repair
Parent terms: is a DNA metabolic process; is a DNA damage response; part of DNA replication
Child terms with annotated genes: translesion synthesis (8)
Aspect: biological process
Evidence codes: IBA biological aspect of ancestor

Genes annotated directly (2):
- ubc-13 (Ubiquitin-conjugating enzyme E2 13): involved in, IBA
- uev-1 (Ubiquitin-conjugating enzyme E2 ): involved in, IBA

Further genes annotated to more specific terms (8):
dvc-1 pcn-1 pole-2 polh-1 polk-1 rev-1 rev-3 tag-307
